Organism: Homo sapiens
Source: DisGeNET, all sources
Class: Disease or Syndrome

Score 0.3 or more (1):
SERPINI1

Score below 0.1, mostly text-mined (6):
- HSPA5 (heat shock protein family A (Hsp70) member 5)
- MAPT (microtubule associated protein tau)
- SERPINA1 (serpin family A member 1)
- PSEN1 (presenilin 1)
- PSEN2 (presenilin 2)
- HSP90B1 (heat shock protein 90 beta family member 1)

Disease: Familial encephalopathy with neuroserpin inclusion bodies
UMLS: C1858680
